microRNA set: Choroidal Neovascularization
Species: Homo sapiens
Database: miEAA, miRWalk Diseases mature

microRNAs (1):
hsa-miR-21-5p
